# ZNF761 (zinc finger protein 761)

Organism: Homo sapiens
Source: ChEA3 tissue library, ovary
Content: genes co-expressed with the factor in samples of this tissue

Co-expressed genes (300):
RP4-659I19.1, RP11-96J19.4, RP1-196A12.1, CD164L2, OR7E100P, RP11-511I11.1, RP11-103C3.2, CNN2P4, FAM120A2P, CCNJ, GPR18, CTB-10G5.1, VN2R17P, GID4, SDCBP2P1, AC136352.3, MYOM3, TIMELESS, RP11-452G18.1, FAM8A4P, WBP2NL, RP11-114M1.3, CTA-313A17.2, ZNF621, SMAD5,
TYW5, CPXM2, COX8C, BRD9P2, WWP2, RP11-582E3.4, GRPEL2P2, NUTM2F, ABCG1, LRRC18, GZMB, RP11-349G13.3, TUBAP4, CEP112, FREY1, KRT18P23, RP6-191P20.3, OFCC1, RP13-228J13.8, THSD1, GLT8D2, PIGM, STX12, BNIP3P16, OR8B5P,
C9orf72, DAP3P2, CTC-571O20.1, RP1-305B16.3, AC092642.1, APTX, FAM177A1P1, BCRP7, KRT18P56, MTND5P25, OR9Q1, SH3D19, EDNRA, ATP23, RP11-701H24.9, BCKDHA, MYLKP1, MUC5AC, RP11-353N4.5, CUTC, MTND2P8, ISM1, AC090945.1, BASP1P1, SPDYE14,
RP11-15B24.3, RP11-386M24.5, PRKG2, CTU2, VDAC1P7, H2AZP1, PYHIN1, AC002366.3, SIPA1L3, CTD-3187F8.15, RP11-613F7.1, PPP3CC, RP1-228H13.1, RP11-767L7.1, TPI1P3, MTCYBP21, HSFX1, ODCP, STAG3L1, MTCO3P45, RPL12P44, KIR2DL1, URGCP, RP4-775C13.1, CPSF4,
IGHD, ZNF791, KERA, OLFML2A, HDAC1P1, RP11-640M9.4, CTD-2561J22.1, PMS2P5, CCDC106, RCBTB1, DRICH1, TSSK5P, KRT37, CFAP91, ANKRD42, RP11-367O10.1, CENPS, AC068522.4, HNRNPA1P72, ZNF439, DRC4, CLVS2, BNIP3P7, RP11-471G13.5, RPL10P5,
LCLAT1, CTD-3116E22.6, LNPK, DOCK10, CLEC2D, RP11-15J10.9, RLIMP2, ZNF155, FBLN5, FGF16, TGFB1I1, RAD9B, SOD2P1, HASPIN, RP1-21O18.3, RP11-302B13.5, MRPL35P4, TMLHE, RAMP2, MEGF10, FAM231D, TRIM15, NPAS3, CARD6, SKA2P1,
AC008280.1, IL18BP, RPE, COQ10A, LRFN1, RP11-574K11.31, RP1-152L7.8, LY75, OR8B10P, RPA2, GJE1, RPS6KC1, SACK1C, WNT4, NANOGP2, ABCF3, MOB3B, RPL35AP23, CT45A7, OR5BH1P, EEF1A1P9, RNF135, CTC-338M12.13, METTL21AP1, AC068135.1,
RP11-290L7.5, EGLN1P1, DENND4C, METTL22, PDCL3P6, FAR2P3, OLFML2B, USP42, ZBTB8A, EVI5, OR8D2, RAC1P9, LYRM1, IPO5P1, CHRFAM7A, MTCO3P16, DNM1P46, FAM76B, RP11-420K14.9, MTRF1L, RP11-347H15.2, BX004987.1, RPL9P32, UMODL1, CLK4,
UBE4B, RP13-33H18.1, SNX18P14, ZNF226, GRP, MYL6P4, FNIP1, CD99, AC008264.4, ZBTB42, ARHGEF3, RC3H1, SEC24A, NRP2, BDP1, BACE2, PNCK, GPN2, TPD52L1, RP11-551G24.2, NAA30, RLIMP1, STK3, HAUS1P3, FUT2BP,
UTP14A, AC084219.2, ATP1B1P1, TBCEL, LPGAT1, CTD-2319I12.10, CYP21A1P, CAPNS1P1, CNTLN, RCHY1, DPCD, CTD-2007H13.1, ISL1, ANKRD39, ZDHHC21, AP000295.9, KRT36, RNF2, RP11-183G22.1, RP11-231C18.3, NBR1, MEIS1, PKD2L1, NAA25, ADCY3,
AC108868.3, COLEC12, C1QTNF3, IGHV3-20, LCOR, DBT, SNTN, LNX1, RP11-207F8.1, RP11-345K20.2, AC004692.5, ZBTB7A, CNTN1, RP11-751L19.1, POLR3E, RP11-632K20.6, RP1-99E18.2, FHIP2B, BRWD3, CTTNBP2NL, AC067940.1, NCOR1, FAM169BP, MROH1, KRT8P40,
HECW1, CCT6A, STPG1, TMBIM4, PROKR2, RAD51L3-RFFL, SANBR, KIZ, LMNTD1, CCDC157, SENP5, ABCF1, UBE2Q2P16, OMD, PAAF1, SPATA18, SASH1, TTLL9, CEP63, MYO9A, UBA3, CHD6, CCZ1B, NQO2, FER1L5
